GO term: atrial cardiac muscle cell development
Species: Sus scrofa
Database: Gene Ontology annotations
Description: The process whose specific outcome is the progression of an atrial cardiac muscle cell over time, from its formation to the mature state. Cardiac muscle cells are striated muscle cells that are responsible for heart contraction. The atrium is the part of the heart that receives blood into the organ.
Identifier: GO:0055014
Synonyms: atrial cardiomyocyte development; atrial heart muscle development
Parent terms: is a cardiac muscle cell development; part of atrial cardiac muscle cell differentiation
Aspect: biological process
Evidence codes: IEA electronic annotation

Genes annotated directly (1):
- NKX2-6 (NK2 homeobox 6): involved in, IEA
